microRNA set: Lyme disease
Species: Mus musculus
Database: miEAA, MNDR mature

microRNAs (1):
- mmu-miR-146a-5p
